# nudt1

Organism: Homo sapiens
Source: Harmonizome dataset GeneRIF Biological Term Annotations
Set type: biological term
Association: gene-biological term associations from literature-supported statements describing functions of genes
Measurement: association by literature curation

nudix (nucleoside diphosphate linked moiety X)-type motif 1. Misincorporation of oxidized nucleoside triphosphates into DNA/RNA during replication and transcription can cause mutations that may result in carcinogenesis or neurodegeneration. The protein encoded by this gene is an enzyme that hydrolyzes oxidized purine nucleoside triphosphates, such as 8-oxo-dGTP, 8-oxo-dATP, 2-hydroxy-dATP, and 2-hydroxy rATP, to monophosphates, thereby preventing misincorporation. The encoded protein is localized mainly in the cytoplasm, with some in the mitochondria, suggesting that it is involved in the sanitization of nucleotide pools both for nuclear and mitochondrial genomes. Several alternatively spliced transcript variants, some of which encode distinct isoforms, have been identified. Additional variants have been observed, but their full-length natures have not been determined. A single-nucleotide polymorphism that results in the production of an additional, longer isoform (p26) has been described. [provided by RefSeq, Jul 2008] (NCBI Entrez Gene Database, 4521)

Genes (3):
- OGG1 (8-oxoguanine DNA glycosylase)
- NUDT1 (nudix hydrolase 1)
- MUTYH (mutY DNA glycosylase)
